Organism: Mus musculus
Source: Gene Ontology annotations
Aspect: biological process
Evidence codes: IBA biological aspect of ancestor; IEA electronic annotation; ISO sequence orthology; ISS sequence or structural similarity

Genes annotated directly (6):
- Acin1: involved in, ISS; ISO
- Dffb (DNA fragmentation factor, beta subunit): involved in, IEA; ISO
- Ern2 (endoplasmic reticulum to nucleus signalling 2): involved in, IEA; ISO
- Gper1 (G protein-coupled estrogen receptor 1): involved in, ISS; ISO
- Kdm4a (lysine (K)-specific demethylase 4A): involved in, ISO
- Top2a (topoisomerase (DNA) II alpha): involved in, IBA; IEA; ISO

GO term: apoptotic chromosome condensation
The compaction of chromatin during apoptosis.
Identifier: GO:0030263
Synonyms: pyknosis
Parent terms: is a chromosome condensation; part of apoptotic nuclear changes
